Organism: Homo sapiens
Source: Enrichr library DepMap CRISPR GeneDependency CellLines 2023
Set type: genes whose CRISPR knockout reduces the fitness of a cancer cell line
Resource: https://depmap.org/

Genes (181):
ILK, ZNFX1, OR10A4, RHOXF2, BLM, WDR36, NASP, OR2T5, GOLT1B, PTMS, RAB7A, OR2C3, OR4K1, ZNF417, CEP85, FOXO3, C18ORF21, RPS10, PTBP1, NUTM2A, WDR70, LCE2C, RPP25L, SMAGP, RPL15,
CTDNEP1, RPL23A, CAB39, ATXN10, LIG1, POLR1G, ACTR3C, OR4D9, GOLGA8R, CTAGE9, SNRPD3, PTK2, RPL6, CEPT1, GOLGA8N, OR7E24, WDR48, BRD2, KRTAP4-9, RRAGC, SEPTIN14, OR10T2, OR10C1, TPRKB, OR4D1,
GOLGA6L6, ACSL4, CTRB2, PTTG1, LRRC37A3, PRB2, RRP36, ATAD5, NPM1, FAM50A, TRIM49D1, OR52W1, USP1, OR10K2, UTP14A, SNRNP48, KRTAP21-1, MED7, E2F3, USP18, OR10AG1, SFTA2, PTPN20, RRN3, ZNF98,
OR6K3, H1-2, RPSA, HSPA13, PIK3R4, KRTAP4-3, KDM8, POTEF, EAF1, SEC62, RPL21, ARPC2, UBE2S, EMC6, NRBF2, TRIM43, SEPHS2, OLA1, CYFIP1, EMC4, OR10H2, ZNF587, OR51I2, AQP7, EEF1A1,
TAF1D, ICE2, EEFSEC, USE1, H3C11, UBA5, PRDM10, ERCC4, RPL7L1, ADAT3, UFM1, KIF18B, YWHAZ, ZNF593, REV3L, PSTK, SEPSECS, ZDHHC11, OR2T2, LAGE3, SWI5, ZZZ3, LGALS7B, UFC1, RPL36A,
INTS4, MMGT1, BET1, WAPL, MT1X, OR4B1, SPRR1B, AKTIP, TXNRD1, CSH2, POLR1D, GNG5, OR7G1, ODR4, MRE11, OR5A2, GOLGA6D, ORC3, FGFR1, NSMCE2, GPATCH1, OR6C3, SURF4, VPS54, RPS2,
H2AC8, FKBP1A, LRRC37A2, VPS36, RPL13A, OR8U1, YEATS2, ITGAV, OR51E1, SREBF1, RPL35A, MIMS1, MT1G, SMG1, RIF1, MZT2A, FERMT2, OR6C6, PRAMEF18, PRDX1, EMC2, OR7G3, EMC1, ERCC6L, EIF5B,
CUL2, ZC3H13, H3C4, RGPD4, PRAMEF20, POLR3D

Set: SF126
